Organism: Gallus gallus
Source: Gene Ontology annotations
Aspect: biological process
Evidence codes: IEA electronic annotation

Genes annotated directly (1):
- PROX1 (prospero homeobox 1): involved in, IEA

GO term: endocardium formation
Formation of the endocardium of the heart. The endocardium is an anatomical structure comprised of an endothelium and an extracellular matrix that forms the innermost layer of tissue of the heart, and lines the heart chambers.
Identifier: GO:0060214
Parent terms: is a anatomical structure formation involved in morphogenesis; part of endocardium morphogenesis
